Organism: Homo sapiens
Source: Harmonizome dataset GO Biological Process Annotations 2025
Set type: biological process
Association: gene-biological process associations from curated gene annotations
Measurement: association by literature curation

Genes (10):
- CD47 (CD47 molecule)
- CX3CR1 (C-X3-C motif chemokine receptor 1)
- GCHFR (GTP cyclohydrolase I feedback regulator)
- JAK2 (Janus kinase 2)
- NOS1AP (nitric oxide synthase 1 adaptor protein)
- NOSIP (nitric oxide synthase interacting protein)
- RNASE1 (ribonuclease A family member 1, pancreatic)
- SELENOS (selenoprotein S)
- SIRPA (signal regulatory protein alpha)
- TMEM106A (transmembrane protein 106A)

Set: regulation of nitric oxide metabolic process
Any process that modulates the frequency, rate or extent of the chemical reactions and pathways involving nitric oxide, nitrogen monoxide (NO), a colorless gas only slightly soluble in water. (Gene Ontology, GO_0080164)
Link: http://amigo.geneontology.org/amigo/term/GO:0080164
